regulation of hematopoietic stem cell proliferation (GO:1902033)
Homo sapiens, miEAA, GO Annotations indirect mature

microRNAs (47):
- hsa-miR-4433a-3p
- hsa-miR-202-5p
- hsa-miR-6832-3p
- hsa-miR-3606-3p
- hsa-miR-15b-5p
- hsa-miR-665
- hsa-miR-4282
- hsa-miR-510-5p
- hsa-miR-6808-5p
- hsa-miR-485-5p
- hsa-miR-4743-3p
- hsa-miR-375-3p
- hsa-miR-6893-5p
- hsa-miR-940
- hsa-miR-335-5p
- hsa-miR-4769-3p
- hsa-miR-7160-5p
- hsa-miR-3614-5p
- hsa-miR-513a-3p
- hsa-miR-574-5p
- hsa-miR-3664-3p
- hsa-miR-298
- hsa-miR-4695-5p
- hsa-miR-3929
- hsa-miR-4478
- hsa-miR-513c-3p
- hsa-miR-495-5p
- hsa-miR-4722-5p
- hsa-miR-4768-3p
- hsa-miR-4649-3p
- hsa-miR-4762-5p
- hsa-miR-6756-3p
- hsa-miR-7158-5p
- hsa-miR-5196-3p
- hsa-miR-1252-3p
- hsa-miR-4698
- hsa-miR-8063
- hsa-miR-3646
- hsa-miR-5586-5p
- hsa-miR-4652-3p
- hsa-miR-6500-3p
- hsa-miR-6867-5p
- hsa-miR-877-5p
- hsa-miR-6884-5p
- hsa-miR-34b-3p
- hsa-miR-124-3p
- hsa-miR-3127-3p
